acetyl-CoA biosynthetic process
Dictyostelium discoideum, Gene Ontology annotations

The chemical reactions and pathways resulting in the formation of acetyl-CoA, a derivative of coenzyme A in which the sulfhydryl group is acetylated.

Identifier: GO:0006085
Synonyms: acetyl-CoA anabolism; acetyl-CoA biosynthesis; acetyl-CoA formation; acetyl-CoA synthesis
Parent terms: is a acetyl-CoA metabolic process; is a acyl-CoA biosynthetic process
Child terms with annotated genes: pyruvate decarboxylation to acetyl-CoA (4)
Aspect: biological process
Evidence codes: IBA biological aspect of ancestor; IEA electronic annotation; ISS sequence or structural similarity

Genes annotated directly (4):
- acly (ATP citrate lyase): involved in, IBA
- acsA (acetyl-CoA ligase): acts upstream of or within, ISS PMID:15733068 | involved in, IEA; IBA
- aslA-1 (hypothetical protein): acts upstream of or within, ISS PMID:15733068
- DDB_G0290089 (hypothetical protein): involved in, IBA

Further genes annotated to more specific terms (4):
pdhA, pdhB, pdhC, pdhX
